Gene list: Lymph
Species: Homo sapiens
Database: Enrichr library Jensen TISSUES
Set type: genes or proteins expressed in a tissue or cell type
Resource: http://tissues.jensenlab.org/

Genes (784):
PTK2B, SNHG32, MCM4, RPL14, PSPC1, RRM2, CTNNBL1, TWF2, EIF3H, NPEPPS, CLSTN1, SF3A3, PSMB4, HAX1, RFC2, PVRIG, ATP5F1B, IRF3, TAGLN2, PPP1CA, PTPRCAP, DHX38, RPL6, URM1, SOD1,
ATP5F1A, PNP, PGD, HNRNPK, BAG6, RPS15, ACTB, USP22, MCM5, RNF40, FOXM1, RPS6KB2, CHD3, CDC25A, GRK2, DGKA, GSTP1, TPT1, RPL4, LTAP1, HMBS, HNRNPM, DDX39B, EIF4B, HADHA,
DDX39A, SRSF2, SNAPIN, BLMH, RAD21, CDK4, CHD4, CD74, SND1, ARHGDIA, TCF3, FDFT1, HSPA9, UBE3A, CENPM, MMS19, MLH1, AHCY, MYO1E, STK16, CBS, YY1AP1, PRPS1, IMPDH2, ECSIT,
RBBP4, SMARCA5, COPE, GNAS, C1QBP, PPP2R5D, TFEB, ASF1B, RPL9, TMEM259, DNAJC7, PHRF1, TUBA1B, MVD, TLN1, JTB, MLF2, PSMD13, CCM2, PAICS, RPL15, RPL29, UBE2V1, EWSR1, UNG,
RNH1, HCFC1, SLC25A6, AK2, LTB, NONO, TPM3, UBC, ARPC2, EIF6, H2AZ2, FKBP8, APEX1, EIF4G1, DCTN2, SERP1, H3-3B, HUWE1, SRSF3, PSMD3, AKR1A1, RGPD4, TBC1D1, KPNA2, BTG2,
NCF1, SEPTIN9, HNRNPC, TSC2, RAN, WBP2, RBCK1, SLC1A4, PSMA2, CNDP2, DHCR7, PFN1, PAFAH2, AP1M1, EEF1D, RPL21, RPL26, FTL, MAP4K4, HMGB2, NRDC, HARS2, RPS10, RPS14, MKNK2,
CORO1B, FCRLA, EIF3D, SF3A2, ATAD3A, EEF1A1, CDIPT, ACSS2, RRP12, CCNB1, TUBA1A, YWHAQ, CUX1, CD37, CDK11A, SCRIB, ALG9, POU2AF1, SNRPB, CAP1, GGA2, SORBS2, AP2A1, NOC2L, ASAP1,
PMPCA, HMGB1, CENPO, HSPBP1, GARS1, NACA, PPP1R16B, WDTC1, RPS6KA1, ALDOA, CYC1, UQCRC1, GHITM, RNASEH2A, CCT4, FBXO7, RELA, RBMX, RPLP0, ACTG1, RPS7, LCP1, PSD4, SCD, CARD11,
CMTR1, RAC1, EIF3CL, NIPSNAP1, PPP1CC, PSMD2, NAP1L1, KHSRP, PARP1, KEAP1, IDH3A, UCP2, HLA-A, SNRNP200, TRAP1, CHI3L2, TUBB4A, MVK, NOP56, HNRNPAB, GDI1, CALR, RPL10, EHMT1, TUBB2A,
RCC1L, CCDC88C, UBA52, MAP3K3, QARS, DPH2, MLEC, HDLBP, SRRT, CYB561A3, PKN1, PPIA, ACLY, ANAPC5, TRIM27, RPS2, ATF5, RPS8, XRCC6, RIC8A, TXNDC5, RPS9, OCLN, PLEK, CDC20,
IL23A, SWAP70, UBB, SEPTIN6, TYMS, WAS, MAP2K3, DDB1, NUAK2, MCM7, PA2G4, IKZF1, DBNL, BAZ2A, GRK5, SF3B3, NLRP7, RFX5, TUBB2B, PTPN6, CD22, ACOT13, PPP1R7, NISCH, TKT,
RPL22, ENO1, MCM2, TRPC4AP, FTH1, PRR13, GEMIN4, M6PR, FAM170A, ARHGAP45, HSPD1, PTGES3, CCT3, HSP90AA1, OS9, APEH, SPTAN1, TUBA4A, RPLP1, KLHDC3, BTK, EIF2S3, ANXA11, KPNB1, GANAB,
GRWD1, RPS5, WDFY4, SSRP1, EFTUD2, RPL27A, RPL13A, SP110, LONP1, ARIH2, BYSL, WRAP73, HS3ST1, CS, DAZAP2, ATIC, TRIM28, PUF60, FANCA, PRKCSH, MEN1, RFXANK, CCNI2, PRKCZ, ANP32B,
RBBP7, ILF3, B4DUG6, PGK1, TRABD, HMGA1, FASTKD4, HCLS1, GRAP, CD2BP2, LDHA, ATP5PB, RPLP2, RBM14, HAUS4, CD300LF, BORCS8-MEF2B, EIF3B, POLD2, PES1, TPI1, SAE1, FKBP1A, SCAMP2, FASN,
MYBL2, EDEM2, GDI2, RPL3, COQ8B, PRPF8, INPP5D, UBAC1, RPS19, IARS1, SNRPF, TKFC, VARS2, STARD7, RAB1B, MTA1, SNX29, EIF3K, ANP32A, HNRNPF, ACAA2, EIF4G2, HDGF, TPX2, LRRC75A,
ENTREP3, GNAI2, MTHFD2, RPL7A, CFL1, RAB7A, ARHGEF1, DDX27, GOT1, CLUL1, VAC14, RPS17, USP11, MRPS2, ABHD14B, SNRPA, CPNE1, SYNGR2, TCP1, CFLAR, RAVER1, CEP68, RPL18A, GRSF1, KANSL3,
CCDC69, HLA-DPA1, VCP, IL9R, WDR77, CCT5, DDX24, DDX21, CCT8, ZNF207, RPS24, PHGDH, ZNF816, WNT2, RPL23, SIGMAR1, EIF3C, ABCG4, EIF5A, DDX23, PSAT1, CLTA, SYK, PHB1, RPL13,
WDR46, CPSF4, HLA-B, POLD1, MAD2L2, VARS1, LARP1, HNRNPU, ACAT2, ALG3, SON, IFI30, DNAJC11, TCL1A, ACO2, SAFB, SLC25A3, AKT1, HDAC1, SHISA5, AP2M1, NASP, LRRC59, RUVBL2, SKAP2,
ELF4, SNX17, AARS1, ABCF2, TUFM, POLR3D, TALDO1, RPL18, ILF2, TMSB4X, INTS11, FARSA, C19orf48P, CSDE1, YBX1, SNRNP40, GPI, FDPS, ATF4, HK1, SUPT16H, DDOST, RPL5, FEN1, GBF1,
DDX54, EIF3F, PPFIBP2, MAPK3, CD48, RPL28, SHKBP1, PTDSS1, CPNE5, EML2, ELAC2, FLOT2, SQSTM1, EIF3E, SMPDL3A, EEF2, MRPL4, RPS25, SNW1, NUCLEOLIN, RPS11, ZNF574, CLPP, INTS9, RPL35,
MDH2, TBL3, DPYSL3, HLA-DRA, GNB2, PSMB1, RPL27, CD79A, RHOA, TUT1, UBA1, RIMS3, NARS1, FKBP4, CELF1, ARF1, FUS, CORO1A, SLC2A5, CHMP2B, ARHGEF18, HMGN2, TNIP1, H2AZ1, KIF22,
SBF1, ADAR, DRAP1, ARFIP2, MYH9, AKR1B1, PDCL3, UBXN1, POLH, LAS1L, LAT2, HNRNPH1, PIH1D1, SH3GL1, GTPBP3, CHMP7, RAB11B, KARS1, CCNI, WDR6, EIF4A2, SNU13, DOHH, DUS2, ATXN2L,
POLR2E, ARFRP1, POLE3, PSME1, MTHFD1, PELO, POLDIP3, RPS23, P2RY11, CHMP1A, RPL30, RACK1, RPL7, CDCA8, RRP7A, RAB8A, SGTA, FLI1, RPS3A, CALM2, PSMC4, SMARCA4, EIF4A3, MAP4, SLC38A10,
CHTF8, TACC3, WIPF1, PSAP, HMCES, WARS1, GAPDH, SLC7A5, LDHB, SMIM14, PHB2, EEF1B2, NUP62, UBAC2, CYFIP2, PEA15, FBL, IK, RNF187, MARS1, HLA-DRB1, RPL32, IMP4, GET4, RFPL4A,
LSP1, PRMT1, FPGS, RPL37A, SLC1A5, LRFN4, SREBF2, RBM38, MTFP1, ATXN10, RPA2, PTMA, CIAPIN1, POLD4, CALM3, EBNA1BP2, PCK2, PREB, MLXIP, POU2F1, ESYT1, RPL17-C18orf32, PABPC1, CAPN1, IL4R,
SIT1, DCTN1, NHERF1, ANAPC2, RPS6, IST1, RTEL1-TNFRSF6B, HSPA8, CCT7, UBE2S, EZR, SHMT2, C1QL3, CHD9, NUP188, TRANK1, PTBP1, RPL19, PSMC3, FBXO41, EHD1, P4HB, RAPGEF1, PELP1, SERBP1,
TARS1, B2M, NOP53, INTS3, RPS3, CCT6A, PDCD11, GPS1, YWHAZ, DDX41, PSMB8, RPSA2, PLIN3, MRPS18A, VDAC1, CAPN10, NPM1, DTX1, SAMM50, RAC2, SMARCB1, MIF, RPL10A, HLA-C, SH3KBP1,
ASNS, HLA-DPB1, ARPC1A, MARCKSL1, DNMT1, DKC1, USP5, DEF8, ODC1, HNRNPA1, PFKL, CDCA5, PPP6R1, GCSAM, MCM3, PRDM15, SLC25A5, PLCG2, HEBP2, ARHGDIB, RPS20, RCC1, FASTKD5, RPL23A, CCDC97,
RPS4X, SF3B4, PPIF, CAD, RPL8, HLA-DQB1, MBOAT7, PRPF6, HACL2, HSP90AB1, SUMO3, PLK1, TWNK, NUDT1, HLA-E, LHX2, VMA22, PRDX1, EIF4H, EIF4A1, BRD2, RPS16, PRRC2A, PGAM1, GATD3,
NOP14, AGBL5, INSIG1, PRKCD, WIPI2, CIZ1, PSMD4, PPP2R1A, PYCR1, RPL12, CSK, TRAF7, RFTN1, ABCF1, IDH3B, AKAP13, NDUFV1, BMF, TK1, ST6GAL1, RPS27A, STMN1, NCKAP1L, IPO5, XPO6,
FCGBP, ADIPOR2, FMNL1, BLK, KIF2C, TUBA1C, GRHPR, HNRNPUL1, RPSA, COPG1, AP3S2, CD79B, YARS1, MTPN, LIMD2, BCAR1, CNBP, AHSA1, PMVK, PSME3, ZNF689, OAZ1, NSUN5, MRPS27, ZWINT,
OXA1L, RPL11, GSDME, EIF3L, YEATS2, GOT2, HLA-DQA1, ZNF672, PKM
